# NADH dehydrogenase activity (GO:0003954)

Organism: Mus musculus
Source: miEAA, GO Annotations indirect mature

microRNAs (2):
mmu-miR-541-5p, mmu-miR-758-3p
